Organism: Homo sapiens
Source: Enrichr library PFOCR Pathways 2023
Set type: genes read from a pathway figure of a published paper
Resource: https://pfocr.wikipathways.org/

Genes (13):
- MYC (MYC proto-oncogene, bHLH transcription factor)
- PTEN (phosphatase and tensin homolog)
- PRKCA (protein kinase C alpha)
- VASP (vasodilator stimulated phosphoprotein)
- TNC (tenascin C)
- XIAP (X-linked inhibitor of apoptosis)
- TJP1 (tight junction protein 1)
- VCL (vinculin)
- TP53 (tumor protein p53)
- KRAS (KRas proto-oncogene, GTPase)
- KDR (kinase insert domain receptor)
- TNR (tenascin R)
- FYN (FYN proto-oncogene, Src family tyrosine kinase)

Gene list: PMC5908130 F5
Study: PMC5908130
